# u1 snrnp

Organism: Homo sapiens
Source: Harmonizome dataset GO Cellular Component Annotations 2015
Set type: cellular component

A ribonucleoprotein complex that contains small nuclear RNA U1. (Gene Ontology, GO_0005685)

Genes (14):
- SNRPD2 (small nuclear ribonucleoprotein D2 polypeptide)
- SNRPG (small nuclear ribonucleoprotein polypeptide G)
- SNRPE (small nuclear ribonucleoprotein polypeptide E)
- SNRNP70 (small nuclear ribonucleoprotein U1 subunit 70)
- LUC7L2 (LUC7 like 2, pre-mRNA splicing factor)
- SNRPD3 (small nuclear ribonucleoprotein D3 polypeptide)
- SNRPA (small nuclear ribonucleoprotein polypeptide A)
- SNRPC (small nuclear ribonucleoprotein polypeptide C)
- SNRPN (small nuclear ribonucleoprotein polypeptide N)
- LUC7L (LUC7 like)
- SNRPF (small nuclear ribonucleoprotein polypeptide F)
- SNRPD1 (small nuclear ribonucleoprotein D1 polypeptide)
- SNRPB (small nuclear ribonucleoprotein polypeptides B and B1)
- LUC7L3 (LUC7 like 3 pre-mRNA splicing factor)

Link: http://amigo.geneontology.org/amigo/term/GO:0005685
